Gene list: PMC4718179 F4
Species: Homo sapiens
Database: Enrichr library PFOCR Pathways 2023
Study: PMC4718179
Set type: genes read from a pathway figure of a published paper
Resource: https://pfocr.wikipathways.org/

Genes (9):
PPARA, CD80, CD86, SOX9, SOX8, GDNF, SOX10, S100B, GFAP
